Williams-Beuren syndrome
Homo sapiens, Enrichr library Jensen DISEASES

Set type: genes associated with a disease
Resource: http://diseases.jensenlab.org/

Genes (45):
- GALNT17 (polypeptide N-acetylgalactosaminyltransferase 17)
- BAZ1B (bromodomain adjacent to zinc finger domain 1B)
- BUD23 (BUD23 rRNA methyltransferase and ribosome maturation factor)
- NSUN5 (NOP2/Sun RNA methyltransferase 5)
- GTF2I (general transcription factor IIi)
- FZD9 (frizzled class receptor 9)
- BCL7C (BAF chromatin remodeling complex subunit BCL7C)
- CFDP1 (chromatin remodeling protein CFDP1)
- GTF2IRD2B (GTF2I repeat domain containing 2B)
- ELN (elastin)
- CALN1 (calneuron 1)
- SEC23A (SEC23 homolog A, COPII component)
- DNAJC30 (DnaJ heat shock protein family (Hsp40) member C30)
- EIF4H (eukaryotic translation initiation factor 4H)
- BAZ1A (bromodomain adjacent to zinc finger domain 1A)
- SMARCA5 (SNF2 related chromatin remodeling ATPase 5)
- FKBP6 (FKBP prolyl isomerase family member 6 (inactive))
- YWHAG (tyrosine 3-monooxygenase/tryptophan 5-monooxygenase activation protein gamma)
- MLXIPL (MLX interacting protein like)
- VPS37D (VPS37D subunit of ESCRT-I)
- GTF2IRD1 (GTF2I repeat domain containing 1)
- PEX26 (peroxisomal biogenesis factor 26)
- RFC2 (replication factor C subunit 2)
- ZNF24 (zinc finger protein 24)
- GALNT9 (polypeptide N-acetylgalactosaminyltransferase 9)
- ZMYM5 (zinc finger MYM-type containing 5)
- AUTS2 (activator of transcription and developmental regulator AUTS2)
- GTF2IRD2 (GTF2I repeat domain containing 2)
- TRIM73 (tripartite motif containing 73)
- SSC4D (scavenger receptor cysteine rich family member with 4 domains)
- NIF3L1 (NGG1 interacting factor 3 like 1)
- SMARCA1 (SNF2 related chromatin remodeling ATPase 1)
- CLIP2 (CAP-Gly domain containing linker protein 2)
- EYA3 (EYA transcriptional coactivator and phosphatase 3)
- TRIM50 (tripartite motif containing 50)
- ABHD11 (abhydrolase domain containing 11)
- TUBGCP6 (tubulin gamma complex component 6)
- UPK3B (uroplakin 3B)
- PDLIM1 (PDZ and LIM domain 1)
- ALG12 (ALG12 alpha-1,6-mannosyltransferase)
- TRIM74 (tripartite motif containing 74)
- BCL7B (BAF chromatin remodeling complex subunit BCL7B)
- PILRA (paired immunoglobin like type 2 receptor alpha)
- LIMK1 (LIM domain kinase 1)
- RCC1L (RCC1 like)
